Compound: PHENYLDIFLUOROMETHANESULFONAMIDE
Species: Homo sapiens
Database: Probes & Drugs

Targets (4):
- CA1 (carbonic anhydrase 1): biochemical pActivity 6.45
- CA2 (carbonic anhydrase 2): biochemical pActivity 6.81
- CA5A (carbonic anhydrase 5A): biochemical pActivity 6.11
- CA9 (carbonic anhydrase 9): biochemical pActivity 5.07
